# oxidoreductase complex

Organism: Homo sapiens
Source: Gene Ontology annotations
Aspect: cellular component
Evidence codes: IDA direct assay; IMP mutant phenotype; IPI physical interaction; NAS non-traceable author statement

Any protein complex that possesses oxidoreductase activity.

Genes annotated directly (6):
- CBR4 (carbonyl reductase 4): part of, IDA PMID:19571038; IMP PMID:25203508; IPI PMID:25203508
- HSD17B8 (hydroxysteroid 17-beta dehydrogenase 8): part of, IDA PMID:19571038; IMP PMID:25203508; IPI PMID:25203508
- LDHA (lactate dehydrogenase A): part of, IPI PMID:24816116
- LDHAL6B (lactate dehydrogenase A like 6B): part of, NAS PMID:18351441
- LDHB (lactate dehydrogenase B): part of, IPI PMID:15117937
- LDHC (lactate dehydrogenase C): part of, NAS PMID:33505966

Further genes annotated to more specific terms (148):
ABHD11, ACACB, AMT, BCKDHA, BCKDHB, BCKDK, BCS1L, CAT, COX4I1, COX4I2, COX5A, COX5B, COX6A1, COX6A2, COX6B1, COX6B2, COX6C, COX7A1, COX7A2, COX7A2L, COX7A2P2, COX7B, COX7B2, COX7C, COX8A,
COX8C, COXFA4, CYB5B, CYB5R3, CYBA, CYBB, CYC1, DBT, DHTKD1, DLAT, DLD, DLST, DUOX1, DUOX2, DUOXA1, DUOXA2, GCSH, GLDC, GMPR, GMPR2, HADHA, HADHB, IDH3A, IDH3B, IDH3G,
KAT2A, KGD4, MT-CO1, MT-CO2, MT-CO3, MT-CYB, MT-ND1, MT-ND2, MT-ND3, MT-ND4, MT-ND4L, MT-ND5, MT-ND6, MTARC1, NCF1, NCF1B, NCF1C, NCF2, NCF4, NDUFA1, NDUFA10, NDUFA11, NDUFA12, NDUFA13, NDUFA2,
NDUFA3, NDUFA5, NDUFA6, NDUFA7, NDUFA8, NDUFA9, NDUFAB1, NDUFAF2, NDUFB1, NDUFB10, NDUFB11, NDUFB2, NDUFB3, NDUFB4, NDUFB5, NDUFB6, NDUFB7, NDUFB8, NDUFB9, NDUFC1, NDUFC2, NDUFC2-KCTD14, NDUFS1, NDUFS2, NDUFS3,
NDUFS4, NDUFS5, NDUFS6, NDUFS7, NDUFS8, NDUFV1, NDUFV2, NDUFV3, NOX1, NOX3, NOX4, NOX5, NOXA1, NOXO1, OGDH, OGDHL, P4HA1, P4HA2, P4HA3, P4HB, PDHA1, PDHA2, PDHB, PDHX, PDK1,
PDK2, PYCR1, RAC1, RAC2, RAC3, RRM1, RRM2, RRM2B, SDHA, SDHB, SDHC, SDHD, TXNRD1, UQCR10, UQCR11, UQCRB, UQCRC1, UQCRC2, UQCRFS1, UQCRFS1P1, UQCRH, UQCRHL, UQCRQ

Identifier: GO:1990204
Synonyms: oxidation-reduction complex; redox complex
Parent terms: is a catalytic complex
Child terms with annotated genes: glycine cleavage complex (3); ribonucleoside-diphosphate reductase complex (3); procollagen-proline 4-dioxygenase complex (4); NADH dehydrogenase complex (46); fatty acid beta-oxidation multienzyme complex (3); NADPH oxidase complex (20); alpha-ketoacid dehydrogenase complex (19); isocitrate dehydrogenase complex (NAD+) (3); respiratory chain complex II (succinate dehydrogenase) (4); respiratory chain complex III (13); respiratory chain complex IV (22); catalase complex (1); thioredoxin-disulfide reductase complex (1); GMP reductase complex (2); pyrroline-5-carboxylate reductase complex (1); nitric-oxide synthase complex (3)
